GO term: NAD+ catabolic process
Species: Canis lupus familiaris
Database: Gene Ontology annotations
Description: The chemical reactions and pathways resulting in the breakdown of nicotinamide adenine dinucleotide (NAD+), a coenzyme that interconverts with its reduced form, NADH, in many redox and catabolic reactions.
Identifier: GO:0019677
Synonyms: NAD (oxidized) catabolic process; NAD (oxidized) catabolism; NAD (reduced) catabolic process; NAD (reduced) catabolism; NAD breakdown; NAD catabolic process
Parent terms: is a purine nucleotide catabolic process; is a pyridine nucleotide catabolic process; is a NAD+ metabolic process
Aspect: biological process
Evidence codes: IBA biological aspect of ancestor; IEA electronic annotation

Genes annotated directly (5):
- NUDT17 (nudix hydrolase 17): involved in, IBA; IEA
- SARM1 (sterile alpha and TIR motif containing 1): involved in, IBA; IEA
- PARP14 (poly(ADP-ribose) polymerase family member 14): involved in, IEA
- NUDT12 (nudix hydrolase 12): involved in, IEA
- NNMT (nicotinamide N-methyltransferase): involved in, IEA
